GO term: L-phenylalanine catabolic process
Species: Danio rerio
Database: Gene Ontology annotations
Description: The chemical reactions and pathways resulting in the breakdown of L-phenylalanine.
Identifier: GO:0006559
Synonyms: L-phenylalanine breakdown; L-phenylalanine catabolism; L-phenylalanine degradation
Parent terms: is a amino acid catabolic process; is a aromatic amino acid catabolic process; is a proteinogenic amino acid catabolic process
Aspect: biological process
Evidence codes: IEA electronic annotation

Genes annotated directly (3):
- hpda (4-hydroxyphenylpyruvate dioxygenase a): involved in, IEA
- fah (fumarylacetoacetate hydrolase (fumarylacetoacetase)): involved in, IEA
- tat (tyrosine aminotransferase): involved in, IEA
